GO term: carbohydrate derivative metabolic process
Species: Mus musculus
Database: Gene Ontology annotations
Description: The chemical reactions and pathways involving carbohydrate derivative.
Identifier: GO:1901135
Synonyms: carbohydrate derivative metabolism
Parent terms: is a metabolic process
Child terms with annotated genes: fructose 6-phosphate metabolic process (15); fructose 2,6-bisphosphate metabolic process (6); aminoglycan metabolic process (81); amino sugar metabolic process (48); pentose-phosphate shunt, oxidative branch (5); glycoprotein metabolic process (333); nucleoside metabolic process (57); nucleotide-sugar metabolic process (41); 2'-deoxyribonucleotide metabolic process (49); glycoside metabolic process (14); glucose 1-phosphate metabolic process (1); glyceraldehyde-3-phosphate metabolic process (17); ribose phosphate metabolic process (337); fructose 1,6-bisphosphate metabolic process (6); beta-D-galactose catabolic process via UDP-galactose, Leloir pathway (6); glucose 6-phosphate metabolic process (25); D-xylulose 5-phosphate metabolic process (1); alditol phosphate metabolic process (14); carbohydrate derivative catabolic process (211); carbohydrate derivative biosynthetic process (577); liposaccharide metabolic process (113); amylopectin metabolic process (1)
Aspect: biological process
Further genes annotated only to more specific terms: 908
Evidence codes: IEA electronic annotation

Genes annotated directly: involved in, IEA (8):
Gfpt2, Gckr, Dnph1, Gfpt1, Gpi1, Dguok, Tymp, Dck
